# AM 281

Organism: Homo sapiens
Source: DSigDB
Evidence: ChEMBL activity

Targets (2):
- CYP2C19 (cytochrome P450 family 2 subfamily C member 19): AC50 7943.28 nM; Potency 7943.3 nM
- CYP2C9 (cytochrome P450 family 2 subfamily C member 9): AC50 6309.57 nM; Potency 6309.6 nM
